ES2
Homo sapiens, Harmonizome dataset DepMap CRISPR Gene Dependency

Link: https://depmap.org/portal/cell_line/ACH-000906
Set type: cell line
Association: gene-cell line associations by sensitivity of cell line to gene knockdown
Measurement: relative cell proliferation

Genes (168):
NADSYN1, CLMP, MAML2, CFAP300, DHCR7, CNTN5, GJC1, KIF2A, TMEM129, DOK7, ANO1, FGF4, NEK1, DCUN1D5, LAMC3, RNASEH2B, BSG, FGF3, OR11L1, CALM2, CFAP410, MAP2K1, PPP1CC, ANGPTL5, MYEOV,
DIAPH3, KIFC1, ADRA2C, EHD4, TMEM41A, KLF10, ASPNAT, RBBP7, SH3BP2, ITGA5, PUS3, ELK3, FAM53C, BRAF, CEP120, CTTN, ACSL4, MPHOSPH6, PINX1, SPANXB1, TPCN2, VWC2, NOS1, KGD4, FAM222A,
RNF25, UBE3D, HIKESHI, G6PD, HOXB2, FZR1, EGLN1, LYPD5, PRR23C, EVA1C, NDUFAF6, ANO8, OR2G3, CCP110, ASPM, CAMSAP2, PRKAR1A, SLC16A1, ARHGAP29, NKTR, EMSY, METAP1D, PKN1, MAPK1, ST6GAL2,
DYNC1LI1, HIF1AN, SLC75A1, USP1, LAMTOR1, CACNA2D2, SIN3B, DRG2, NEUROG1, OXSM, RAB3GAP2, MBNL1, TRIP4, SACS, FITM2, MORF4L1, ZNF622, PID1, GPR173, MARCHF2, RNASEH2A, INAVA, TENT4B, WDR4, OR13G1,
PCNT, UFSP2, DND1, ZNF706, INSYN2A, TRIM11, SPATA45, SURF4, RNASEH2C, GHDC, NAF1, EFHD2, SIL1, RBMS2, C1QL1, SLC7A1, DYNLL2, KRTAP4-5, MLX, TMSB4X, PRR23A, KRTAP5-1, MTERF1, SNAI2, ERCC6L,
DCPS, OR4K5, CHD1, YBX3, E2F3, AASDHPPT, MARVELD2, VAMP2, LRIG2, CYB5B, HOXC12, BICD2, C1orf198, FLII, TMEM41B, YAP1, NSUN2, PCDHGA2, FJX1, LPCAT4, PCM1, SREBF1, ACSL3, GOT2, KRTAP5-3,
DPH1, RRAGC, FADD, NRXN2, SIK2, UVRAG, SH3RF2, TFB1M, KRTAP5-11, ALCAM, DNAJC2, UTP14A, JUN, EFEMP2, WDR59, LYRM2, OR2T4, NAV1
